Organism: Homo sapiens
Source: DisGeNET, all sources
Class: Neoplastic Process

Score 0.3 or more (61):
NKX2-1 RET BRAF DIO3 DYNC1H1 PPP2R5C SNAI2 SNAI1 ZEB1 WARS1 CCDC6 ZEB2 BEGAIN DIO3OS WDR20 MIR127 MIR134 MIR136 MIR154 MIR299 MIR323A MIR337 MIR376C MIR369 MIR370
MIR376A1 MIR377 MIR379 MIR380 MIR381 MIR382 MIR433 MIR431 MIR329-1 MIR323B MIR409 MIR412 MIR410 MIR376B MIR485 MIR493 MIR432 MIR494 MIR495 MIR496 MIR487A MIR539 MIR376A2 MIR487B MIR411
MIR654 MIR655 MIR656 MIR758 MIR770 MIR300 MIR543 MIR889 MIR1247 MIR1197 MIR1193

Score 0.1 to 0.3 (8):
FOXE1, HABP2, ATM, HRAS, NRAS, MINPP1, SRGAP1, C11orf65

Score below 0.1, mostly text-mined (20):
- CALCA (calcitonin related polypeptide alpha)
- DICER1 (dicer 1, ribonuclease III)
- TCO (Thyroid carcinoma, nonmedullary, with cell oxyphilia)
- ACP3 (acid phosphatase 3)
- MTOR (mechanistic target of rapamycin kinase)
- REG3A (regenerating family member 3 alpha)
- PIK3CA (phosphatidylinositol-4,5-bisphosphate 3-kinase catalytic subunit alpha)
- PIK3CB (phosphatidylinositol-4,5-bisphosphate 3-kinase catalytic subunit beta)
- PIK3CD (phosphatidylinositol-4,5-bisphosphate 3-kinase catalytic subunit delta)
- PIK3CG (phosphatidylinositol-4,5-bisphosphate 3-kinase catalytic subunit gamma)
- MAP2K5 (mitogen-activated protein kinase kinase 5)
- ASAP2 (ArfGAP with SH3 domain, ankyrin repeat and PH domain 2)
- MRPS30 (mitochondrial ribosomal protein S30)
- PAPOLA (poly(A) polymerase alpha)
- PDAP1 (PDGFA associated protein 1)
- TUSC2 (tumor suppressor 2, mitochondrial calcium regulator)
- DUOX2 (dual oxidase 2)
- ASAP1 (ArfGAP with SH3 domain, ankyrin repeat and PH domain 1)
- MTPAP (mitochondrial poly(A) polymerase)
- LOC110806263

Disease: Nonmedullary Thyroid Carcinoma
UMLS: C3501843
